TE-441-T
Homo sapiens, Harmonizome dataset COSMIC Cell Line Gene Mutation Profiles

disease: rhabdomyosarcoma (Cell Line Ontology, CLO_0009303)

Set type: cell line
Association: gene-cell line associations by mutation of gene in cell line
Measurement: gene mutation by data aggregation

Genes (396):
LILRA4, EXOSC9, MCPH1, VWF, ADGRE4P, TMEM70, SMPD4, ALOX12, ADAMTS16, TIMELESS, MGAT5B, NOP2, DSCAM, H4C12, PKD1L2, KMT2D, LTBR, FTH1P19, TVP23B, CYLC2, LEFTY2, POLR3D, OR4M1, MTSS2, MGAM,
IPO11, PDGFRA, DST, RTKN, ALDH1A1, GEMIN5, ITGA6, MAP4K4, CRTC3, SEBOX, FXYD4, APOBEC3G, DDX41, PABPC5, SCRN2, SNX11, LGI3, GCC1, INTS1, PHC1, NBEA, SLC35E4, GLIPR1L1, TRANK1, ZNF749,
TUBGCP3, COL25A1, DOCK9, FAM186B, PHF10, PIWIL2, TRPM3, WFIKKN1, FCRL2, RAB40A, CFAP46, PACS1, OBSCN, PCDH11X, HIGD2B, GALNT18, IL36RN, RHPN2, NR1I3, ARHGEF9, PREP, PLXNA1, PIAS4, KRT26, VWA8,
ATP6V1A, WNT11, ARHGAP31, NBPF10, SEMA5A, GPR39, PDIA2, CACNA1F, DNAH9, ERP29, PANK4, GALK2, EXPH5, CBLC, HR, ADAMTSL1, TTN, AK9, OR5AC2, PCDHB2, ESAM, ID1, MUC19, ANKRD36, UBA6,
LTN1, SOWAHC, HIVEP2, OTOG, RBP5, IL20RA, RGL4, SYTL3, TACC2, TESMIN, NLRP13, POGK, NPNT, DOP1A, SETD2, SEMA4D, DFFB, HERC6, ROBO2, DNHD1, RIOK1, AHNAK2, CDK10, POLR3A, FLG,
RHOC, RBM27, TPTE, DDX1, COL18A1, KRTAP4-6, OR4N4, PSG8, GSTM5, FRG2C, CELA3A, RACGAP1, NFKBID, GIPC3, TTC21A, VPS13C, MMS22L, DAB1, ENOX1, USP43, TTLL13, POTEA, PPAN-P2RY11, SP2, NAPRT,
MYH11, FMO1, OR8U1, MAP1LC3B, CDON, OR51B6, ZNF397, UMODL1, VDR, MUC6, RERE, CAB39, LIMK2, CHIA, RAPH1, CEP295, AIFM3, HSP90B1, HTR6, NOL3, DYNC2H1, CHD3, CFAP45, RRP15, FGA,
ERCC6, POFUT3, CR1, CHSY3, ADD3, CAMK1G, MYLIP, WNK3, ANKRD6, RNF213, DNAI2, C1QL4, SPATA13, FRAS1, SLC4A4, BRD4, PARP9, DISP3, MROH2A, HYDIN, TBC1D21, NUCLEOLIN, NIP7, ZSCAN5DP, P2RY11,
POTEH, SLC34A2, PCNT, NUDT12, PAPLN, TRAPPC12, SAG, PPP6R2, PCDHB15, LINC00207, FOXD4L1, SPEG, HGSNAT, EIF4G2, CPA1, TRIM4, SPATA21, PTPN6, PAK6, SIGLEC9, SIPA1L3, UNC5CL, VN1R4, AHR, OR5T2,
TOX, DTD1, CSPG4, TRIML1, OR6A2, CFAP44, CLCN7, DERL3, LRP1B, POLR1E, NADK, KLF10, HPN, GOLGA6B, PKDREJ, ZNF646, BAIAP2L2, SLC35F4, MTR, SH3KBP1, SSR1, B3GNT6, CCDC85B, EXOC3L4, PDHX,
KMT2C, HMOX1, TCIRG1, TACR3, SPECC1, CSMD2, DDX12P, ITGB8, MYOCD, KNL1, CCDC180, MUC4, KRTAP4-2, WWP1, SLC7A14, NFE2L3, ZNF586, ZNF462, AP1G1, NCKAP5L, KIR3DL1, RPE65, NOTCH3, GREB1, ACBD7,
SH3GLB2, KRTAP5-10, BDP1, CROCC, TMEM214, ARAP2, IGSF10, PHF3, FOXD4L5, TDRD12, OGFRL1, FOXP4, TUBB8, KIAA1671, APBB1, SMG1, EPSTI1, DPP6, OR4C3, CBLL2, CARD14, CLSTN2, RPL35, LRRC66, TAOK1,
G6PD, DAAM2, RRP7A, SIDT1, MYH14, FBXO7, SLC7A13, DMD, FREM3, CD4, RBM19, CR2, CTNND2, SCUBE2, CD33, PTH2, PCDH1, FASN, PSD4, EIF4G3, IGFBPL1, RABL2B, PARP4, CCNL2, MCM4,
RPL3, SPHKAP, LYPD6B, ZNF217, OR4K5, LAS1L, ELOA3P, VPS36, NTRK2, LILRB3, ERBB2, GAA, EP400, PRICKLE1, FHDC1, GALNT11, CCDC88C, SYT3, ADAMTSL2, ITIH6, USP22, GUF1, SIGLEC12, SMC5, STIP1,
NUTM2D, SLC22A12, KRTAP4-11, MYO7B, FMOD, GRIK3, SYT11, SERINC5, SENP2, GIMAP4, GRM2, SLITRK5, TSGA10IP, MST1, PNISR, CAPNS1, TOMM40, TENM4, TOR1AIP1, TSSK6, ADGRA3, FEZF1, PITPNM1, GRIN2C, KNDC1,
UBE2F, TCHH, SYK, BEGAIN, ADAMTS18, SCLT1, SART3, SCPEP1, SETD1A, BRS3, NOTCH1, LAMA5, KRTAP5-5, MUC12, SLC26A11, IRX5, LAMC3, TBC1D30, DUSP9, ATRX, PTPRO
